Organism: Mus musculus
Source: Enrichr library Allen Brain Atlas
Set type: genes expressed above or below the brain average in a brain structure
Resource: http://www.brain-map.org/

Up-regulated or higher (301):
Ap3s1, Hint2, Mms19, C10ORF90, Tgif2lx1, Chmp1a, Alkbh8, Trpc4ap, Gas2l3, Polr3h, C11ORF57, Ager, Dzip3, Ppp1r9b, 4833439L19Rik, Scyl1, Gtf2f2, Tpd52, Chrnd, Ssbp3, Wdr12, Clk2, Vps72, Cyld, Nudt14,
C17ORF49, Cab39, Tyrobp, Tnnc1, Cdipt, Rnf151, LOC100129361, Fat3, Smap1, Lrp3, Tmeff1, Xkr7, Gimap8, Brd7, Tmem11, Prph2, Prph, Nanog, Slpi, Samd4b, Cwc22, Med10, Disc1, Lamb3, Helb, Meaf6,
Rarb, B4galt6, Grpr, Utp4, Adam10, Pik3r5, Nexn, Stub1, Srr, C6ORF203, Kif23, Alg6, Ankrd13c, Cnnm3, Trim14, Serinc2, Hoxb2, St14, Ndst1, Rad18, Sh3gl3, Tlx2, Irgq, CHST6, Rspo2,
Gng2, Tmpo, Tor1aip1, Enpp6, Snrpb2, Lrriq1, Slitrk5, Cibar1, Stac2, Ankra2, Trp53inp1, Mixl1, Chit1, Insig2, Htr2a, Kiss1, Hs3st2, Pdgfa, Zdhhc9, Cant1, Tax1bp1, C5ORF52, Yju2, Asah1, Mindy4,
Casp3, Rcsd1, Fam120a, Prkag1, Leng9, Macrod2, Elk3, Tmem247, Kctd10, Efna1, Itgad, Ap4s1, Cwh43, Angel2, Pdlim7, Exosc2, Gfra2, Cacna1b, Nfia, Mpdu1, Lnx1, Armc8, Zmat5, Pde7b, Aco1,
Slc68a1, Moap1, Npat, Ppp6c, Slc49a4, Pyy, Tbrg1, Plk4, Erap1, Ptgs1, D130043K22Rik, Arhgap25, Eipr1, Wsb2, Ralbp1, Ephb6, Actn4, Sdk1, Tmc7, Amfr, Pkdrej, Ubl5, Cep55, Phyh, Rusc2,
Syt12, Tmem39b, Abl1, Apom, Adh5, Col24a1, Mical3, Slc25a13, Aldh3a1, Cdo1, Fat1, Mrpl38, Igsf21, Galnt14, Rab26, Psmd7, OR1S1, Dab2ip, Samd7, Nudcd3, Epn2, Grm3, Inppl1, Timm8b, Ddx27,
Clspn, Xrcc6, Sel1l, Gtf2h3, Dut, OR7C1, Itga2b, LTO1, St6gal2, Myl4, Msln, Eif2b4, Akirin1, Spire1, Pdlim1, Mrpl44, Larp1, Polr2k, Plaur, Foxo3, Polr1d, Nagk, Ttc29, Riok3, Gtf3c1,
Clec7a, Igdcc3, Ccdc59, Hgf, Mertk, Ap1g1, Esrp1, Rnf138, Ccdc81, Lgals12, Zfp410, Lsm14b, Pou2f2, Ndufc2, Ryr1, Cpa5, Pax4, Flrt1, Trappc6b, Col19a1, Zc3h6, Ndfip2, Rnf130, C12ORF71, Snx18,
Zmynd15, Vps8, Lasp1, B3gnt2, Ppfia3, Paics, Wdr4, Pop4, Naa25, Chd2, Ppt1, Gnb4, Taf9, Naa16, Gbp5, Rbsn, Osbpl11, Add1, Gnao1, Myof, Plod2, Utp25, Mrpl37, Mocs2, Ttc7,
Ier3, Chac1, Ocrl, Kat14, Bmp8a, Rcan1, Krt80, Npepl1, Mrps5, Zfp637, Crnkl1, Polr2f, Dda1, Pdia5, Apbb1, Scn11a, Cyb5b, Atoh8, Ltn1, Mnx1, Aldh1b1, Ctnna1, Actr2, Dkk2, Oprk1,
Usp10, CCL21, Mef2b, Selplg, Dhx34, Mmadhc, Nanos2, Kctd11, Nmur2, Pir, Man1b1, Ppp1ca, Zfp366, Ifnk, Fcer2a, Acbd6, Thoc3, Rufy4, Gjb4, Ypel3, Aga, Vmp1, Vps53, C3ORF14, Tnr

Down-regulated or lower (300):
Actr5, Adgre5, Agbl1, Agtrap, Ahcyl2, Aldh9a1, Alpk3, Amacr, Amigo2, Ankrd29, Ano2, Apeh, APOBEC3B, Arfip1, Arhgap6, Arl14, Armcx3, Arrdc1, Asb9, Atad5, Atp13a4, Atp5pf, Bcs1l, C16ORF62, C19ORF38,
C1ORF228, C1ORF50, C1ql2, C2, C21ORF62, C2ORF61, C5ORF46, Calhm4, Caprin2, Cars1, Ccdc146, Ccl25, Cd320, Cd46, Cdc42ep5, Cdc45, Cdhr2, Cdk20, Cecr2, Cenpi, Ces4a, Cfd, Chad, Chpt1, Chtf18,
Cib1, Cideb, Cldn12, Cldnd2, Clic6, Cmtm8, Cp, Creb3l1, Cryba4, Crygn, Csf2ra, Ctnnal1, Cwc15, CXORF21, Cyb561d2, Cyp26b1, CYP2C18, Dek, Dera, Dhrs7c, Dio1, Dlk1, Dok7, Dpyd, Edn2,
Emp1, Emp3, Enpep, Epo, Epyc, Eras, Erich6b, Fam89b, Fan1, Fancc, Fchsd2, Fermt3, Fgf4, Fgg, Frrs1, Ftcd, Ftmt, Fuz, Fxyd4, Gabra2, Gch1, Gjb5, Gjb6, Gli2, Gmps,
Gpat3, Gpc4, Gpc5, Gpn3, Gpr65, Gpx7, Grhl2, Gucy2f, Gulp1, Heatr6, Hdc, Hmga1, Hormad1, Hyal1, Hycc2, Hyls1, Igf2, Il13ra1, Il17rb, Il17rc, Il1r2, Il27ra, Il31ra, Immp2l, Iqcf1,
Irs2, Izumo3, Kcnh8, Kcnj16, Kctd8, KIAA0040, KIAA1804, Kif6, Kirrel2, Klrg2, Lcp2, Lct, Lilrb4a, Lmbr1l, Lmx1b, Lrat, Lrig1, Lrp2bp, Lrrc3c, Ly96, Mapk15, Masp2, Mc3r, Mcc, Mcm8,
Mfng, Mfsd2a, Mfsd6l, Mgmt, Mier1, Mill2, Mki67, Mmp15, Mmp7, Mogat1, Mogat2, Mpg, Mrap2, Mtm1, Mtrf1l, Mycbpap, Myl2, Naa30, Nags, Nek8, Nlrp3, Npff, Nr1h3, Nsun4, Nubpl,
Nudcd2, Nxnl2, Odad1, Or1j1, Or2c1, Or51e1, Or6s1, Orai1, P2rx6, Pafah1b3, Pah, Pank2, Pappa, Parp10, Parva, Pbld1, Pde6b, Pde6c, Pdk4, Pdlim2, Pigt, Pkd2l1, Pla2g7, Pla2r1, Plpp2,
Pnpla3, Pou4f1, Ppp4c, Prkag3, Prrx2, Ptges3l, Rab11a, Rarres2, Rbm27, Rec8, Rgs3, Rnf170, Rps17, S100a16, Sass6, Cd36, Scn7a, Sdc4, Sectm1b, SERPINB1, Serping1, Sgcg, Sil1, Sirt1, Slc11a2,
Slc13a3, Slc16a3, Slc18a2, Slc22a12, Slc25a34, Slc26a5, Slc29a4, Slc2a4, Slc35a3, Slc38a4, Slc39a12, Slc44a4, Slc47a1, Smc5, Smoc1, Smpd2, Smtn, Sntb1, Snx22, Srebf1, Stat3, Stk33, Stx18, Sufu, Sult6b1,
Suv39h2, Syne2, Sytl3, Taf9b, Tas2r142-ps5, Tbc1d25, Tdrd1, Tektl1, Tespa1, Thsd4, Thumpd1, Tinagl1, Tmem106c, Tmem107, Tmem14c, Tmem176a, Tmem184b, Tmem47, Tmem80, Tmprss11f, Tmub1, Tmx1, Tpcn2, Treml2, Trim56,
Trim68, Tspan10, Tssk4, Tst, Ttc38, Ttc4, Ttpa, Ubqlnl, Ubxn2a, Unc13c, Upk1b, Vrk2, Vsig10, Vsx2, Vwa5a, Wdr31, Wnt2b, Zbtb49, Zcrb1, Zdhhc12, Zfp30, Zng1, Zpbp, Zswim5, Zxdc

Gene list: Gustatory areas, layer 6a
